Organism: Danio rerio
Source: Alliance of Genome Resources disease annotations
Evidence codes: IEA electronic annotation

Associated genes (17):
- adrb2a (adrenoceptor beta 2, surface a): implicated via orthology, IEA based on ADRB2 (Hsa)
- adrb2b (adrenoceptor beta 2, surface b): implicated via orthology, IEA based on ADRB2 (Hsa)
- afap1 (actin filament associated protein 1): implicated via orthology, IEA based on AFAP1 (Hsa)
- apoea (apolipoprotein Ea): implicated via orthology, IEA based on APOE (Hsa)
- apoeb (apolipoprotein Eb): implicated via orthology, IEA based on APOE (Hsa)
- cdkn2 (cyclin dependent kinase inhibitor 2): implicated via orthology, IEA based on CDKN2B (Hsa)
- gmds (GDP-mannose 4,6-dehydratase): implicated via orthology, IEA based on GMDS (Hsa)
- il10 (interleukin 10): marker via orthology, IEA based on IL10 (Hsa)
- meis2a (Meis homeobox 2a): implicated via orthology, IEA based on MEIS2 (Hsa)
- meis2b (Meis homeobox 2b): implicated via orthology, IEA based on MEIS2 (Hsa)
- mthfr (methylenetetrahydrofolate reductase (NAD(P)H)): implicated via orthology, IEA based on MTHFR (Hsa)
- myoc (myocilin): implicated via orthology, IEA based on MYOC (Hsa), Myoc (Mmu)
- optn (optineurin): implicated via orthology, IEA based on OPTN (Hsa)
- pon1 (paraoxonase 1): implicated via orthology, IEA based on PON1 (Hsa)
- tap1 (transporter 1, ATP-binding cassette, sub-family B (MDR/TAP)): implicated via orthology, IEA based on TAP1 (Hsa)
- tnfa (tumor necrosis factor a (TNF superfamily, member 2)): implicated via orthology, IEA based on TNF (Hsa)
- tnfb (tumor necrosis factor b (TNF superfamily, member 2)): implicated via orthology, IEA based on TNF (Hsa)

Further genes annotated to more specific terms (61):
hbl1, foxc1b, lrp2a, loxl1, gucy1a1, mmp9, hbl2, crp5, gpnmb, esr2a, cdkn1a, crp4, slc1a3b, adipoqa, glulb, crp3, thbs1a, adrb1, edn1, thbs1b, sod2, crp7, esr2b, opcml, cyp1b1,
col18a1a, tbk1, elnb, hbl4, pax6a, foxc1a, wdr36, ogg1, cav2, hspd1, elna, acvr1l, slc1a1, slc1a3a, mbl2, glula, gstm.1, gstt1b, tyr, crp6, cav1, sod1, lamb2, apcs, col6a3,
adipoqb, asb10, tp53, gstt1a, col18a1b, gstm.2, efemp1, pax6b, tlr4ba, bdnf, opa1

Disease: open-angle glaucoma
A glaucoma characterized by optic nerve damage resulting in progressive loss of visual field and increased pressure in the eye due to trabecular blockage.
Identifier: DOID:1067
Synonyms: compensated glaucoma; compensative glaucoma; glaucoma simplex; Open Angle Glaucomas; simple glaucoma; wide-angle glaucoma
Parent terms: is a glaucoma
Child terms with annotated genes: pigment dispersion syndrome (3); primary open angle glaucoma (50); hydrophthalmos (5); low tension glaucoma (25)
